left/right pattern formation
Sus scrofa, Gene Ontology annotations

The pattern specification process that results in the subdivision of the left/right axis in space to define an area or volume in which specific patterns of cell differentiation will take place or in which cells interpret a specific environment.

Identifier: GO:0060972
Parent terms: is a regionalization
Child terms with annotated genes: determination of left/right symmetry (38); embryonic heart tube left/right pattern formation (1); left/right axis specification (3)
Aspect: biological process
Evidence codes: IEA electronic annotation

Genes annotated directly (1):
- DNAAF1 (dynein axonemal assembly factor 1): involved in, IEA

Further genes annotated to more specific terms (38):
APLNR, ASB2, CCDC40, CER1, CFAP52, CFAP53, CFC1, CNOT3, DAW1, DLL1, DNAAF11, DNAAF4, DNAI1, DVL1, DVL2, ENG, ENKUR, FOXH1, FOXJ1, GATA4, I3LUB6, IHH, MEF2C, MESP1, NEK8,
NODAL, NOTCH1, NPHP3, ODAD4, PIERCE2, PITX2, PKD2, RFX3, SHH, SMAD2, SMO, TBX20, VANGL2
